Organism: Homo sapiens
Source: Harmonizome dataset PFOCR Pathway Figure Associations 2023
Set type: pathway

Genes (9):
- GDF1 (growth differentiation factor 1)
- SMAD2 (SMAD family member 2)
- NODAL (nodal growth differentiation factor)
- FZD7 (frizzled class receptor 7)
- GDF3 (growth differentiation factor 3)
- NOTCH1 (notch receptor 1)
- SMAD3 (SMAD family member 3)
- WNT11 (Wnt family member 11)
- NANOG (Nanog homeobox)

Gene set: PMC2913337__F2
Cross talk of the Nodal/Cripto-1 signaling pathway with Wnt, hypoxia, Notch, Oct-4, and Nanog signaling pathways (Pathway Figure Optical Character Recognition, )
Study: PMC2913337
Link: https://pfocr.wikipathways.org/figures/PMC2913337__F2.html
